# establishment of mitotic spindle localization (GO:0040001)

Organism: Saccharomyces cerevisiae
Source: YeastEnrichr library GO Biological Process 2018
Set type: genes annotated to a Gene Ontology biological process

Genes (18):
- ACT1 (actin)
- ARP1 (actin-related protein 1)
- BCP1 (protein-transporting protein BCP1)
- BNI1 (formin BNI1)
- CIK1 (Cik1p)
- DMA1 (ubiquitin-conjugating protein DMA1)
- DMA2 (ubiquitin-conjugating protein DMA2)
- DYN1 (dynein heavy chain)
- DYN2 (dynein light chain)
- JNM1 (Jnm1p)
- KIP3 (tubulin-dependent ATPase KIP3)
- LDB18 (Ldb18p)
- MYO2 (myosin 2)
- NIP100 (Nip100p)
- PAC1 (Pac1p)
- PAC11 (dynein intermediate chain)
- SNF1 (AMP-activated serine/threonine-protein kinase catalytic subunit SNF1)
- TEM1 (Ras family GTPase TEM1)
